Organism: Homo sapiens
Source: ChEA3 tissue library, urinary
Content: genes co-expressed with the factor in samples of this tissue

Co-expressed genes (300):
GJB3, LAMB3, GNA15, GPR87, GJB5, HNRNPA1P33, C1orf74, TMEM40, ITGB4, LAMA3, PTHLH, PKP3, IRF6, ANXA8L1, GALNT3, AVPI1, TPBG, ANXA8, SERPINB5, RP11-550F7.1, SOX15, KRT17, COL17A1, SDCBP2, FERMT1,
XDH, PLEK2, SFN, S100A2, ADGRF4, S100A14, ALOXE3, CDH3, SERPINB7, PORCN, IGFL1P1, BCL9L, KRT16P1, PHLDA3, CARD17P, ZBED2, CLMB, CAPNS2, LAMC2, ZDHHC5, ZP4, PNLIPRP3, NECTIN1, LYPD3, BATF,
NTF4, KRT16P4, IL1A, RNASE7, B3GNT5, DQX1, TMBIM1, TBC1D2, CAPN1, C19orf33, FXYD3, SACK1H, PPP2R2C, PI4K2A, RHOD, ZNF385A, TNS4, KRT9, PRICKLE3, KRT17P6, MICAL2, RP11-34P13.16, DUSP13B, CNOT12, TFAP2C,
MICALL1, RIOK3, MMP28, KRT6A, CBY2, S100A11, KRT19, CD164L2, AC093162.5, NLRP10, LIMK2, PPP1R13L, RAB25, PKP2, BCAR3, MDFI, RPS6KA4, KRT17P3, IL36G, HMGB3P8, F3, GM2A, LAD1, ITPKC, PGLYRP4,
S100P, MRGPRX3, AL034550.1, KDF1, LPAR5, CTB-60B18.22, TRIM29, HEPHL1, PRNP, BNC1, RAB38, ARHGEF5, PERP, IER5, CSTB, RP11-80F22.8, ETHE1, EPHA1, MB, SRXN1, CHMP4C, RP11-493L12.6, OVOL2, ALOX15B, PXN,
GPC1, KCNN4, SPINT2, CLIC3, LRP11, HK1, KLC3, RP11-471N19.1, SERINC2, GPR153, LIMA1, NIPAL4, KRT33A, PTGES, SPINT1, IL20RB, SERPINB2, PLCB3, EDEM1, DUSP7, RNF39, LPCAT4, CTD-3199J23.6, SPRR4, CHPF,
TRIM16, XG, POU2AF2, LSR, KRT14, GLULP5, GKN1, S100A10, KRTAP4-1, CNKSR1, PRSS22, RNF6, ARHGEF34P, PDLIM1, TNK1, RNF19B, BIK, PACSIN3, MAP3K9, GIPC1, ESRP1, AGGF1P6, RP11-404P21.8, AREG, SLC49A4,
TTLL11, RP11-598D12.4, SDR16C5, BAIAP2L1, CLCA2, SAMD9, MYBPHL, LGALS9B, LTBR, CDC42BPG, DNAJC5, RNF225, C2orf69P2, SH3BP1, SCML2P1, IGHV1OR15-6, SACK1G, ZG16B, IVL, AHNAK2, NLRP7, UNC93B1, MMEL1, GJB2, NIBAN2,
DGKA, CBLC, CORO2A, S1PR5, PLXNA1, JUP, IL38, MFSD2A, UPK3B, SOX21, BICD2, OR10AC1, KRT77, VPS4B, NSG1, AADACP1, VGLL1, ALPP, IL36B, DEF6, CDC50B, PEDS1-UBE2V1, SLPI, TSPY12P, EGFR,
ITGA6, PANX1, ARSH, CEP170B, KRT16P3, LGALS3, TSPY6P, LRRC8A, PPP1R3D, B3GNT3, MAGEA11, DSG2, RP11-1166P10.1, P2RY2, TAS2R38, IL18, KLK14, GJB4, HSD17B1P1, AC008155.2, ADAM20P3, C22orf23, FTHL17, RP11-989E6.13, FAM110A,
CDA, DNASE2, SNAI2, KRT16P5, GRIN2D, NOD2, PPP4R4, NANOGP7, RARG, PROM2, CGB7, TTC9, FAM25C, CRYBG2, PKP1, SPINT3, MKNK2, SDC1, TMEM63B, S100A16, DHRS9, TTC22, SHC1, VSTM2L, TSPY4,
OSTF1, MPZL2, ADA, UPK3BP1, TGM4, TSPY1, CTB-60B18.23, WNT10A, RNPEP, SLC35A2, SMIM22, NBEAP1, CTAGE15, OXSR1, SEC14L2, CHMP4B, LGALS9C, FOXL2, ERO1A, ST6GALNAC2, FABP4, EPN3, MYH14, TINCR, HS3ST6

Transcription factor: LHX5 (LIM homeobox 5)
